Transcription factor: VDR (vitamin D receptor)
Species: Homo sapiens
Database: ChEA3 tissue library, heart
Content: genes co-expressed with the factor in samples of this tissue

Co-expressed genes (300):
EPHA5, NUPR1, SLC16A2, ATF6B, GMIP, SLC17A5, PRELID3A, C1orf216, SP140L, ABC7-42404400C24.1, TRPV4, AP1S3, IFT20, POLN, SLC39A13, RNF212, ZNF419, AP1G1, ARSK, DLGAP1, NAV3, LIMK1, IKBKE, ST7L, CC2D1A,
SMCR8, SMOX, GPN2, PSG6, CASP8, PSTPIP1, TCFL5, ARHGEF28, SLC7A14, MPZL3, ANKMY1, ELAPOR1, KRT18P59, NABP2, DIPK1A, RAET1K, ARFGAP3, TDRD12, TTPA, DYNC2LI1, RNASE10, TWIST1, FRMPD2B, TTLL7, RPS11P6,
PNPLA1, MAMDC2, MRI1, CD70, KCNAB3, AP003068.18, ABCC2, SDCCAG8, RP13-130D24.1, SLC51A, CCL28, ACER3, SLC6A11, GNG3, DISP1, RAET1E, PDILT, HSP90AA2P, GSDMA, TP53AIP1, AGGF1P3, UPP2, DEF6, GAPDHP20, RPSAP5,
CYB561A3, RP11-1016B18.1, RP11-331G2.6, ARHGAP42P4, RP11-98P2.1, PPP1R26P2, SLC25A38P1, CKAP2P1, OR14C36, PATE1, AC009518.2, AC007551.2, PKMP5, KRTAP5-5, ZCWPW2, RP11-15H7.2, SIGLEC21P, OR7D1P, RP11-72M10.8, RP11-294C11.8, RP11-28O3.1, DDX6P2, OR11H6, OPN1MW, DUX4L19,
KRT76, SHC1P2, RP11-160H12.3, CHIAP2, GFRAL, RPSAP69, ZNF33CP, MS4A4E, TNRC18P3, TSSK1A, RP11-270M14.1, USP9YP3, TAOK2, FAM9B, NFKBIB, KCNV2, UGT1A10, FAM90A24, RPL21P135, CPB2, UBASH3A, STK38, RP11-334E6.2, CLLU1, KRT8P11,
OTOG, ACTG1P9, AC083899.1, SWSAP1, C4orf36, EVPL, KRT15, SLC26A8, SPATA31C1, ETF1P2, SPATA21, TMEM138, KB-1980E6.2, SCML4, OTOA, ANKRD36BP2, CACNA1B, SULT1C4, AMDHD1, RP11-52B19.10, AC008686.1, RP11-820K3.3, CLCN2, STAR, MMP8,
CNBD2, TEX101, EMC4, TULP2, C16orf95, MAP3K15, LAX1, SLC9A4, NAAA, GSG1, TALDO1, SLC27A5, FUT3, RIMKLBP2, KLF2P4, LRTOMT, AK7, HMGB1P8, CFAP74, FCGR3B, PCDHA9, SDR42E1, IL1R2, RGS8, PRKD3,
SPC25, NIBAN3, INPP5F, RP11-402K9.1, YRDC, CATSPERG, KCNC2, MUC20P1, RP3-499B10.3, MDS2, GCM1, CEP41, MZB1, TYW5, SIPA1L3, SGO2, CFAP46, CNTN1, MANSC1, MROH8, CIROZ, ADARB1, CD101, TREM1, GALR1,
BRPF1, KCNJ10, KLK10, TGFA, RP11-212P7.1, NTRK3, ACBD7, MAGIX, ASB7, VRK2, CDH15, ZFP64, HERPUD2, NOS2P3, TMEM191C, EEF1A1P4, RP11-386I23.1, CXCL16, BPGM, MTBP, NEK2, PLEKHD1, PPP6C, SLC38A11, IL7R,
GCNT3, MAP1LC3C, PROSER3, MPPED1, GALK2, B3GALT1, FBXO24, MGMT, SEC14L6, TSPAN19, RP11-526A4.1, CTD-3105H18.18, DCDC1, INIP, RIMS1, RELB, THADA, MRTFA, MUC13, ARHGAP8, FAM161A, CAMK1G, P2RX3, RNH1, SGK3,
RPS6KA5, APOBEC3G, RP11-345J4.3, TMEM68, ADH4, CACNA1A, HDDC3, CINP, CTRL, ZFR2, MFSD2B, CCDC125, RP11-586D19.1, SLIRP, ZNF556, LY75-CD302, TNFRSF9, PRDM7, PSMD12, C12orf76, PLD6, BMP8B, ZNF765, DDX25, ZNF114,
RP11-451G4.2, ZNF687, CEP76, ZNF585A, TRIQK, HLA-DQB1, FAM111A, C16orf89, UGGT2, FRMPD1, TENM1, TSSC2, ACAP2, ZNF253, SIGLEC14, ATP10B, PTRH1, SANBR, SLC35E3, RAP1GAP, MKRN1, KDM1B, RDH10, STAP2, TSR3
